Organism: Nakaseomyces glabratus CBS 138
Source: Gene Ontology annotations
Aspect: biological process
Evidence codes: IEA electronic annotation

Genes annotated directly (1):
- RSP5 (NEDD4 family E3 ubiquitin-protein ligase): acts upstream of or within, IEA

GO term: negative regulation of uracil import across plasma membrane
Any process that stops, prevents or reduces the frequency, rate or extent of uracil import across plasma membrane.
Identifier: GO:1905530
Parent terms: is a negative regulation of transmembrane transport; is a regulation of uracil import across plasma membrane
Regulates: negatively regulates uracil import across plasma membrane
